# ELFN1-AS1 (ELFN1 antisense RNA 1)

Organism: Homo sapiens
Source: LncTarD

Positively regulated targets (4):
- GFPT1 (glutamine--fructose-6-phosphate transaminase 1): Esophageal cancer, ceRNA(miR-183-3p), cell proliferation(+);cell migration(+);cell invasion(+);cancer progression(+); PMID 32229685
- vimentin: Colon adenocarcinoma, cancer progression(+);cell proliferation(+);cell migration(+); PMID 31814902
- MTA1 (metastasis associated 1): Colorectal cancer, ceRNA(miR-1250), apoptosis process(+); PMID 34337713
- TRIM44 (TRIM family member 44): Colorectal cancer, ceRNA(miR-4644), cell proliferation(+);cell migration(+);apoptosis process(-); PMID 31929141

Negatively regulated targets (2):
- EPHB2 (EPH receptor B2): Colon adenocarcinoma, cancer progression(+);cell proliferation(+);cell migration(+); PMID 31814902
- IRS1 (insulin receptor substrate 1): Colon adenocarcinoma, cancer progression(+);cell proliferation(+);cell migration(+); PMID 31814902
